M14.8
Homo sapiens, BloodGen3 blood transcription modules

Module aggregate: A2
Method: co-expression across 16 blood transcriptome conditions

Genes (30):
SEPTIN11 ACAA2 ASTE1 BLMH CCT3 CNPY4 CRY1 GOLT1B LOC644131 LTV1 MAPKAPK5 MBNL2 METTL23 MRPL10 MRPL16 MRPL24 MTR NNT OCIAD2 P2RY10 RBBP7 RPF1 SH3YL1 SLAIN1 TATDN1
THEMIS TMEM106B TTC27 UFSP2 URI1
